palmitoyl-(protein) hydrolase activity
Candidozyma auris, Gene Ontology annotations

Catalysis of the reaction: palmitoyl-protein + H2O = palmitate + protein.

Identifier: GO:0008474
Synonyms: palmitoyl-protein hydrolase activity; palmitoyl-protein thioesterase activity; palmitoyl-protein thiolesterase activity
Parent terms: is a thiolester hydrolase activity; is a palmitoyl hydrolase activity; is a catalytic activity, acting on a protein
Aspect: molecular function
Evidence codes: IEA electronic annotation

Genes annotated directly (1):
- CJI97_003208: enables, IEA
